Organism: Rattus norvegicus
Source: Gene Ontology annotations
Aspect: molecular function
Evidence codes: IBA biological aspect of ancestor; IDA direct assay

Genes annotated directly (1):
- Adgrl1: enables, IDA PMID:9261169; IBA

GO term: latrotoxin receptor activity
Combining with alpha-latrotoxin, a potent presynaptic neurotoxin, and transmitting the signal from one side of the membrane to the other to initiate a change in cell activity.
Identifier: GO:0016524
Parent terms: is a transmembrane signaling receptor activity
